ADAMTS1 (Homo sapiens): relations recorded in MSigDB transcription factor motif sets

ADAMTS1 has its expression controlled by MAZ; SPI1; ZIC2; ZIC3.